Transcription factor: PHO4 (phosphate-sensing transcription factor PHO4)
Species: Saccharomyces cerevisiae
Database: UniBind robust binding sites
Method: ChIP-seq peaks with a well-placed motif match, within 500 bases of a transcription start site

Genes with a site, most supported first (79):
- CYC3 (holocytochrome c synthase CYC3)
- EFB1 (translation elongation factor 1 subunit beta)
- SSA1 (Hsp70 family ATPase SSA1)
- SNR18 (ncRNA)
- BAP2 (branched-chain amino acid permease BAP2)
- YBR287W (uncharacterized protein)
- GLK1 (glucokinase)
- YCL041C
- YCL042W (uncharacterized protein)
- PDI1 (protein disulfide isomerase PDI1)
- YCR025C (uncharacterized protein)
- PHO87 (SPX domain-containing inorganic phosphate transporter)
- PMT1 (dolichyl-phosphate-mannose-protein mannosyltransferase PMT1)
- OPI6 (Dubious open reading frame; unlikely to encode a functional protein, based on available experimental and comparative sequence data; partially overlaps verified gene PMT1/YDL095W; YDL096C is not essential)
- RPN6 (proteasome regulatory particle lid subunit RPN6)
- KCS1 (inositol polyphosphate kinase KCS1)
- RSM10 (mitochondrial 37S ribosomal protein uS10m RSM10)
- YDR246W-A (uncharacterized protein)
- VHS1 (putative serine/threonine protein kinase VHS1)
- PHM6 (Phm6p)
- APT2 (adenine phosphoribosyltransferase APT2)
- YDR442W
- CWC21 (U2-type spliceosomal complex subunit CWC21)
- KRE2 (alpha-1,2-mannosyltransferase KRE2)
- MTC7 (Mtc7p)
- YEL034C-A
- HYP2 (translation elongation factor eIF-5A)
- UTR5 (Utr5p)
- URA3 (orotidine-5'-phosphate decarboxylase)
- MNN1 (alpha-1,3-mannosyltransferase MNN1)
- AFG3 (AAA family ATPase AFG3)
- ARB1 (ATP-binding cassette family ATPase ARB1)
- PHM8 (bifunctional nucleotidase/lysophosphatidic acid phosphatase)
- HIS1 (ATP phosphoribosyltransferase)
- TDA2 (Tda2p)
- VTC1 (Vtc1p)
- YNCE0016C (tRNA-Ala)
- YER088C-A
- YER088W-B
- RUF20 (ncRNA)
- VTC2 (vacuolar transporter chaperone)
- SNR48 (ncRNA)
- YGR146C-A (uncharacterized protein)
- PHO81 (Pho81p)
- SPL2 (Spl2p)
- SSP1 (Ssp1p)
- DPI8 (Dpi8p)
- MRS3 (Fe(2+) transporter)
- PHO86 (Pho86p)
- YJL119C
- LOG1 (Log1p)
- ZAP1 (Zap1p)
- VTC4 (Vtc4p)
- APS2 (Aps2p)
- PTK2 (protein kinase PTK2)
- CBF1 (Cbf1p)
- YJR146W (uncharacterized protein)
- HMS2 (Hms2p)
- NAP1 (histone chaperone NAP1)
- FMP46 (putative redox protein)
- TIS11 (Tis11p)
- RKM5 (S-adenosylmethionine-dependent methyltransferase)
- SAM1 (methionine adenosyltransferase SAM1)
- PDR8 (Pdr8p)
- BOP2 (Bop2p)
- YML122C (uncharacterized protein)
- PHO84 (phosphate transporter PHO84)
- TDA1 (protein kinase TDA1)
- YNL285W
- SUF6 (tRNA-Gly)
- YOR318C
- EMT2 (tRNA-Met)
- LCL1 (Lcl1p)
- YPL025C
- CTF19 (Ctf19p)
- VTC3 (vacuolar transporter chaperone)
- ASN1 (asparagine synthase (glutamine-hydrolyzing) 1)
- SNR45 (ncRNA)
- YPR195C (uncharacterized protein)
